iModulon: Sulfur Metabolism iModulon
Species: Mycobacterium tuberculosis H37Rv
Database: iModulonDB, dataset modulome
Function: Kegg Map that displays the transport and metabolism of sulfur
Category: Sulfur Metabolism
Overlap with the known regulon: precision 12%, recall 16%
Method: independent component analysis of an RNA expression compendium
Expression variance explained: 0.30%

Member genes:
- Rv0485: transcriptional regulator [Carbohydrate transport and metabolism]
- cysA2 (Rv0815c): thiosulfate sulfurtransferase CysA [Inorganic ion transport and metabolism]
- Rv1065: hypothetical protein [Function unknown]
- Rv1066: hypothetical protein [Inorganic ion transport and metabolism]
- PPE27 (Rv1790): PPE family protein PPE27 [Cell motility]
- Rv2386a: hypothetical protein
- cysA1 (Rv2397c): sulfate ABC transporter ATP-binding protein CysA [Inorganic ion transport and metabolism]
- cysW (Rv2398c): sulfate ABC transporter permease CysW [Inorganic ion transport and metabolism]
- cysT (Rv2399c): sulfate ABC transporter permease CysT [Post-translational modification, protein turnover,and chaperones]
- subI (Rv2400c): sulfate ABC transporter substrate-binding lipoprotein SubI [Inorganic ion transport and metabolism]
